# GO1900103 positive regulation of endoplasmic reticulum unfolded protein response

Organism: Mus musculus
Source: miEAA, miRWalk GO mature

microRNAs (2):
mmu-miR-125b-5p mmu-miR-29b-3p
